Compound: RHAMNETIN
Species: Homo sapiens
Database: Probes & Drugs

Targets (16):
- MEN1 (menin 1): biochemical pActivity 4.62
- AKR1B1 (aldo-keto reductase family 1 member B): biochemical pActivity 5.57
- LMNA (lamin A/C): biochemical pActivity 4.95
- MAPT (microtubule associated protein tau): biochemical pActivity 5.0
- APP (amyloid beta precursor protein): biochemical pActivity 5.64
- HSD17B10 (hydroxysteroid 17-beta dehydrogenase 10): biochemical pActivity 4.7
- THRB (thyroid hormone receptor beta): biochemical pActivity 4.2
- ELAVL3 (ELAV like RNA binding protein 3): biochemical pActivity 5.92
- IPMK (inositol polyphosphate multikinase): biochemical pActivity 4.85
- KDM4E (lysine demethylase 4E): biochemical pActivity 4.65
- KMT2A (lysine methyltransferase 2A): biochemical pActivity 4.62
- RECQL (RecQ like helicase): biochemical pActivity 5.7
- IP6K2 (inositol hexakisphosphate kinase 2): biochemical pActivity 5.75
- RORC (RAR related orphan receptor C): biochemical pActivity 5.15
- CYP3A4 (cytochrome P450 family 3 subfamily A member 4): biochemical pActivity 4.4
- AMY2: biochemical pActivity 4.13
